GO term: positive regulation of corticotropin secretion
Species: Macaca mulatta
Database: Gene Ontology annotations
Description: Any process that activates or increases the frequency, rate or extent of the regulated release of corticotropin hormone from a cell.
Identifier: GO:0051461
Synonyms: positive regulation of ACTH secretion; positive regulation of adrenocorticotropic hormone secretion; positive regulation of adrenocorticotropin secretion; positive regulation of adrenotropic hormone secretion; positive regulation of adrenotropin secretion; positive regulation of corticotropic hormone secretion
Parent terms: is a positive regulation of multicellular organismal process; is a regulation of corticotropin secretion; is a positive regulation of peptide hormone secretion
Regulates: positively regulates corticotropin secretion
Aspect: biological process
Evidence codes: IBA biological aspect of ancestor; IEA electronic annotation; ISS sequence or structural similarity

Genes annotated directly (3):
- CRH (corticotropin releasing hormone): involved in, IBA; IEA
- CRHR1 (corticotropin releasing hormone receptor 1): involved in, IEA; ISS
- UCN (urocortin): involved in, IBA; IEA
